# PMC8767007-Table 1.XLSX-UP CVD-GSE48060

Organism: Homo sapiens
Source: Enrichr library Rummagene signatures
Set type: gene sets mined from supplementary tables of open-access papers
Resource: https://rummagene.com/

Labelled up (11):
PRKAR2B, GGTA1, MYLK, MFAP3L, MYBL1, CAVIN2, RPS24, MT-ND6, PTGDR, TUBB1, MMD

Study: PMC8767007, GSE48060
